Organism: Canis lupus familiaris
Source: Gene Ontology annotations
Aspect: biological process
Evidence codes: IBA biological aspect of ancestor; IEA electronic annotation

Genes annotated directly (5):
- F11R (F11 receptor): involved in, IEA
- RAP2C (RAP2C, member of RAS oncogene family): involved in, IEA
- TJP1 (tight junction protein 1): involved in, IEA; IBA
- TJP2 (tight junction protein 2): involved in, IBA; IEA
- TJP3 (tight junction protein 3): involved in, IBA; IEA

GO term: establishment of endothelial intestinal barrier
The establishment of a barrier between endothelial cell layers of the intestine to exert specific and selective control over the passage of water and solutes, thus allowing formation and maintenance of compartments that differ in fluid and solute composition.
Identifier: GO:0090557
Parent terms: is a establishment of endothelial barrier
